# GO0012506 vesicle membrane

Organism: Rattus norvegicus
Source: miEAA, miRWalk GO mature

microRNAs (2):
- rno-miR-133b-3p
- rno-miR-133a-3p
